# mmu-miR-7014-3p

Organism: Mus musculus
Source: DIANA-TarBase v9

Targets supported by HITS-CLIP (6):
- Dnajc16 (DnaJ heat shock protein family (Hsp40) member C16)
- Nsd3 (nuclear receptor binding SET domain protein 3)
- Kpna3 (karyopherin subunit alpha 3)
- Supt6 (SPT6, histone chaperone and transcription elongation factor)
- Fkbp1a (FK506 binding protein 1a)
- Rbms3 (RNA binding motif, single stranded interacting protein)
